# hsa-miR-431

Organism: Homo sapiens
Source: Harmonizome dataset TargetScan Predicted Nonconserved microRNA Targets
Set type: microRNA
Association: target gene-microRNA associations predicted using nonconserved miRNA seed sequences
Measurement: association by computational motif search

microRNA 431. microRNAs (miRNAs) are short (20-24 nt) non-coding RNAs that are involved in post-transcriptional regulation of gene expression in multicellular organisms by affecting both the stability and translation of mRNAs. miRNAs are transcribed by RNA polymerase II as part of capped and polyadenylated primary transcripts (pri-miRNAs) that can be either protein-coding or non-coding. The primary transcript is cleaved by the Drosha ribonuclease III enzyme to produce an approximately 70-nt stem-loop precursor miRNA (pre-miRNA), which is further cleaved by the cytoplasmic Dicer ribonuclease to generate the mature miRNA and antisense miRNA star (miRNA*) products. The mature miRNA is incorporated into a RNA-induced silencing complex (RISC), which recognizes target mRNAs through imperfect base pairing with the miRNA and most commonly results in translational inhibition or destabilization of the target mRNA. The RefSeq represents the predicted microRNA stem-loop. [provided by RefSeq, Sep 2009] (NCBI Entrez Gene Database, 574038)

Genes (320):
BAG5, ELP1, ZMIZ2, MCM6, SHISAL2B, HIKESHI, API5, SPDYA, DMGDH, SQSTM1, PAQR3, ABCD2, DISC1, CD69, ST6GALNAC3, CSPG4, EFHC1, FBXL7, SSX2, GRM1, NFATC2, ZNF81, QKI, GPN1, LOC100505549,
CABP5, SSX1, CARINH, SSX7, SSX4B, SSX4, PELO, SSX5, SERINC5, SSX3, C17orf67, KLRG1, SLCO2B1, MAP3K20, ZNF185, VGLL1, CHST15, SYT13, PMFBP1, CEP19, NCK1, DDX28, RGS1, FAHD1, SSX2B,
L3MBTL4, TNFSF8, KLF8, TVP23C-CDRT4, DUOXA1, CALML4, FRMD6, KRABD5, ONECUT1, ANGPT4, PIGO, CTAGE9, FUNDC2, CCSER1, GREB1, CDRT4, FBXO27, FOXA1, CDCP1, EFNA4, SENP5, ODR4, SLC39A9, CCDC59, ADAM33,
TSPAN5, FGF5, CNTNAP3B, TMOD2, TMEM174, DNAJC21, WHRN, LTAP1, NRXN3, MIR646HG, GPHRA, GUF1, MUL1, MAB21L3, ASF1A, IRGQ, TSPYL4, TTPA, PUSL1, LUZP1, KCNJ1, SLC37A2, SON, CYB5R5, PNKD,
AGO1, CALCR, DPP3, OPRM1, SETX, FAM219B, KLK9, IVNS1ABP, HSPA12B, PGF, USP18, MLX, CHID1, PPP1R3D, BNIP5, CDHR1, CUL4B, SNX32, ARHGEF38, CORIN, CAMSAP2, SLC10A2, LMO3, MVB12B, JUP,
PCDHB14, APOOL, RAP1GDS1, PTPRZ1, HS1BP3, PHLDA1, TSPAN31, ERBB3, NAP1L1, BIN2, RAB11FIP2, CHRM1, ASXL1, PLD1, PBOV1, MICAL3, TRIM9, SCG5, RNF103, MID1, CPB2, CCAR2, NIPAL3, DNAAF8, GSTA3,
SLC35B3, HHAT, PSME4, ATP2B1, SLC35E3, BDKRB2, GSTA2, ZNF182, DAGLA, CLMP, DOCK4, EFS, DIPK1A, PIWIL2, CIAO1, MOCS1, SLC9A9, KALRN, MSRB3, FZD10, FBXO48, ENC1, HACD3, RELT, FAM107A,
TIMM29, PDE7A, TSR1, ADAMTS3, STX18, FBXO44, DUXA, RBBP9, CILK1, CCL28, QRSL1, ADH6, POLR1F, NRG1, DIAPH2, DACT3, KRABD2, PDE4DIP, LHFPL2, METTL2B, VPS13B, ZNF704, AKR1B1, ANGPT2, CPE,
CRISP2, ZNF143, NRBP2, SLFN5, PLIN5, TMX1, PDE5A, PTPN2, SACK1A, GSTM3, PEX12, CDHR3, SLC18A2, CLDN19, IL10, RBM47, ANP32A, GNAL, YLPM1, CALHM1, DNAJC12, FUT3, SPTLC1, IFT38, TMEM106A,
MAGT1, PHAX, ROCK1, VCPIP1, FGF12, SLC22A2, RBBP5, MIER1, CHST5, LAMC2, CAMK1D, BTF3L4, SLC15A4, ZNF562, GPRIN3, TGFB2, HASPIN, ANKRD34C, SPOPL, SANBR, INKA2, MPV17L2, CBLN4, GAMT, TBX5,
TMEM17, CDH17, JPT2, PDHB, ZNF425, USP49, VWA3B, SULT1A4, SULT1A3, ZNF662, MGST3, PLEKHG7, LRRC8B, ZNF485, MTRF1L, SHCBP1, GOSR1, VTA1, FKBP14, EXOC3L2, ADGRG5, SNX2, TSEN15, ASAH1, TMEM45B,
IYD, MECR, PRKAR2B, RNMT, SPN, TADA2B, PDZD7, RAD51B, RSL1D1, UQCC3, PDE2A, DCLRE1C, TTL, C6orf89, AFAP1L1, PRDM2, SPATS2, HLA-F, PLEKHB1, ATOH8, FBXO17, PDK4, PDE4B, PRAC1, SCAMP4,
NKIRAS1, TIPRL, RSAD2, NR2E3, BKGD, MTG2, TRAF1, EIF2AK4, TRMT10B, PRELID2, SLF2, HTR3B, TBC1D9, SNAP29, AARD, PCDH11Y, PCDH11X, RASSF6, FGD4, BIN3

Link: http://www.targetscan.org/cgi-bin/targetscan/vert_70/targetscan.cgi?mirg=hsa-miR-431
